GO term: negative regulation of epithelial cell differentiation
Species: Macaca mulatta
Database: Gene Ontology annotations
Description: Any process that stops, prevents, or reduces the frequency, rate or extent of epithelial cell differentiation.
Identifier: GO:0030857
Synonyms: down regulation of epithelial cell differentiation; down-regulation of epithelial cell differentiation; downregulation of epithelial cell differentiation
Parent terms: is a regulation of epithelial cell differentiation; is a negative regulation of cell differentiation
Regulates: negatively regulates epithelial cell differentiation
Child terms with annotated genes: inhibition of neuroepithelial cell differentiation (1); negative regulation of endothelial cell differentiation (7); negative regulation of epidermal cell differentiation (6); negative regulation of lens fiber cell differentiation (5); negative regulation of epithelial cell differentiation involved in kidney development (3); negative regulation of enteroendocrine cell differentiation (1)
Aspect: biological process
Evidence codes: IEA electronic annotation

Genes annotated directly (2):
- DLL1 (delta like canonical Notch ligand 1): involved in, IEA
- OSR1 (odd-skipped related transcription factor 1): involved in, IEA

Further genes annotated to more specific terms (21):
SRSF6, SPRED2, FOXJ2, EXTL3, ACVRL1, GDF3, ZNF800, JAG1, MMP9, S1PR3, FOXE3, VEGFA, STAT1, LOC716890, SHOC2, SPRY1, DSG2, SPRY2, MSX1, ZEB1, SPRED1
